Organism: Homo sapiens
Source: CellMarker 2.0
Tissue: Fetal liver
Condition: normal

Marker genes (2):
- BPGM (bisphosphoglycerate mutase): experiment (PMID 32690901)
- GYPA (glycophorin A (MNS blood group)): experiment (PMID 32690901)

Cell type: Early erythrocyte, Fetal liver
Papers: Comparative analysis of cell lineage differentiation during hepatogenesis in humans and mice at the single-cell transcriptome level. Cell research 2020 (PMID 32690901)
